abnormal posterior eye segment morphology
Mus musculus, Mouse Genome Informatics, Mammalian Phenotype annotations of single-gene genotypes

any structural anomaly of any of the parts of the eye that lie in back of, or dorsal to, the lens (but not inclusive)

Identifier: MP:0005195
Parent terms: is a abnormal eye morphology
Child terms with annotated genes: abnormal optic nerve morphology (189); abnormal vitreous body morphology (398); abnormal ocular fundus morphology (1300); retrolental blood (9)
Further genes annotated only to more specific terms: 1558

Genes whose perturbation gives this phenotype (13):
- Bbs4 (Bardet-Biedl syndrome 4): Bbs4<Gt1Nk>/Bbs4<Gt1Nk> PMID:16794820
- Bcar3 (breast cancer anti-estrogen resistance 3): Bcar3<tm1Lern>/Bcar3<tm1Lern> PMID:19365570
- Bmp4 (bone morphogenetic protein 4): Bmp4<tm1Blh>/Bmp4<+> PMID:11722794
- Cdkn2a (cyclin dependent kinase inhibitor 2A): Cdkn2a<tm1Rdp>/Cdkn2a<tm1Rdp> PMID:16620915
- Col2a1 (collagen, type II, alpha 1): Col2a1<tm1Prc>/Col2a1<+> PMID:16546167
- Gas1 (growth arrest specific 1): Gas1<tm1Fan>/Gas1<tm1Fan> PMID:11456441
- Mab21l1 (mab-21-like 1): Mab21l1<em1Drf>/Mab21l1<em1Drf> PMID:36413568
- Mitf (melanogenesis associated transcription factor): Mitf<Mi>/Mitf<Mi> PMID:4963367; Mitf<Mi-wh>/Mitf<Mi-wh> PMID:4963367
- Opr1: Opr1/Opr1<+>
- opr2: opr2/opr2
- Opr3: Opr3/Opr3<+>
- Pitx3 (paired-like homeodomain transcription factor 3): Pitx3<ak>/Pitx3<ak> PMID:4970465
- Trp53 (transformation related protein 53): Trp53<tm1Tyj>/Trp53<tm1Tyj> PMID:10393064
